PD081644
Homo sapiens, Probes & Drugs

Targets (4):
- MMP14 (matrix metallopeptidase 14): biochemical pActivity 5.47
- MMP2 (matrix metallopeptidase 2): biochemical pActivity 6.02
- ADAM17 (ADAM metallopeptidase domain 17): biochemical pActivity 8.49
- MMP13 (matrix metallopeptidase 13): biochemical pActivity 5.93
